Factor: ZFX (zinc finger protein X-linked)
Organism: Homo sapiens
Source: GTRD 20.06 (part 5 of 6)
Method: at least one ChIP-seq meta-cluster of the factor in the promoter, -1000 to +100 bp from the transcription start site

Bound genes, continued:
GON4L, ENSG00000231222, INTS4, NIPAL1, AC006547.2, MR1, GGCT, ENSG00000250432, SLIRP, MRPS7, SEC23IP, TMEM170A, LONRF3, NENF, TERT, RNF43, AC128709.1, SRSF11, VPS45, LPAR3, TTC39A, MYH16, ENSG00000214584, RAD50, AC010595.1,
SMG1, RPL27A, SNRNP48, PLA2G4C, ENSG00000254427, LNPK, SLC25A6, LINC02971, ENSG00000272104, BUB1B, NRSN1, SNHG16, ZNF569, CEP68, PTH2R, GTF2A1, EGFLAM-AS5, C1QL4, VDAC2, COLEC11, KLC4, ENSG00000246263, DENND4A, MYO5C, ENSG00000233483,
MIR100HG, PON2, ZNF445, SUGT1P4-STRA6LP-CCDC180, PLSCR2, TMEM64, LONP2, ATP5MF, LINC00857, EID3, ENSG00000235102, KAT2A, SPACA9, ENSG00000249898, RN7SL15P, AC068790.6, TTC19, ENSG00000245059, MTFR1L, ATP8B3, ZNF385B, NARF-AS2, TPTE2-AS1, PRRG4, RNU6-1206P,
LITAF, KBTBD2, DTNA, CATSPERB, COA1, ABT1, AC116351.2, KIAA1217, HOXB-AS1, AC096649.1, ENSG00000261067, ENSG00000219993, AC015813.4, CLPTM1L, AC120024.1, WEE2P1, AL451085.1, METTL8, NR4A2, MYO9A, TOMM6, CCSER2, EDC3, ATG2A, ENSG00000279711,
SP5, POLR3D, SLC27A2, NTM, CDK4, RB1CC1, ZFYVE9, SYNM, ANP32A, AC024579.1, NDUFV1, ENSG00000279689, HOXD3, SEC11C, SAXO6, TSFM, CCDC169, CYP51A1-AS1, AC067930.1, ELK1, PTOV1, AC078842.2, ENSG00000227163, AIF1, LINC00237,
XK, SLC30A7, ZIC2, ANKHD1-DT, PANK4, AC026495.1, CDC6, ENSG00000225205, FYN, TRADD, AP001269.4, RNU1-76P, ATXN7L3, ENSG00000226212, ABCA4, WDR3, LGALS3BP, ANKRD37, PPM1D, MIOS, ENSG00000230243, RNF224, ENSG00000201628, SRSF3, AL450992.1,
ZNF232-AS1, PCBP1, SLC35F5, RBL2, ENSG00000219298, SNORD1C, SFTA2, THRA, LCE1B, PAWR, ITGAV, MYL12-AS1, CYB5D1, MEIS2, CYP4V2, LAMTOR5, TMEM116, AL138966.2, LINS1, TRAJ54, WIPF3, SLC37A4, BPHL, SRPK3, CCDC102B,
AFF1, POLR2J4, NSUN7, TACC3, POPDC1-AS1, ENSG00000260874, AC020910.5, LINC02476, PIK3C2A, RNU5A-6P, FSTL3, ACTR5, ENSG00000259609, ZNF300, GPR137, FAM199X, EMX1, SEMA5A, DNAJC25-GNG10, ENSG00000274647, AC093702.1, AL512598.1, CCDC169-SOHLH2, LMO2, KIAA0319L,
MAVS, NME6, LTBP2, CTNNAL1, SND1, RN7SL571P, H2BC17, GPBP1, LINC01144, LRRC46, TRIM11, MEGF9, SIKE1, NMT1, TOR1B, BCAR3, AC092279.1, ENSG00000232599, ZNF550, CRTAP, ARHGAP27P1-BPTFP1-KPNA2P3, KLF2-DT, ENSG00000272273, ENSG00000184523, FOSL1,
UQCRQ, KLHL9, URI1, FAM86C1P, AMZ1, NT5M, P3H4, LINC02256, SLC50A1, RPL12P49, HOXA9, EIF4A1P6, STX16-NPEPL1, UPF1, ITPK1, ENSG00000224570, AL512310.9, WASHC2FP, ARHGEF2, ZCCHC17, GSK3B, AIP, DNAJB1, KIF23-AS1, TLR5,
GRK4, ZNF584, AL157813.1, RPL7AP14, CAMTA2, ENSG00000236269, GAS5, TANC1, AHSA1, SLC66A3, TEN1-CDK3, RAP1A, RCBTB2, MIR1538, FAHD1, CRYBA2, SERAC1, TIFA, ZNF318, RRP9, PPP2R3B, AC005013.1, MDH2, ENSG00000236677, ENSG00000274922,
WNT9A, CCDC28A, ASXL3, USP2, CD82, MRPL55, AGAP2, TMED9, KMT2B, HTD2, C5orf34, ENSG00000248491, PPP1R9A, BSDC1, MALRD1, PLRG1, IPO4, NPTX1, MRPL50, ENSG00000279069, ZNF761, ZNF839, LOC124900555, KHDRBS1, H2BW1,
ZSCAN30, AFF4, AC244453.2, DHX58, PGAP6, UQCC5, HTT, RALY, RPS15A, C2orf15, TMEM183AP6, NIBAN1, EDEM3, USP10, LYRM4, AL353801.3, DDX54, MTM1, PTH1R, KATNAL1, RUVBL1-AS1, AL390294.1, ELAC2, SSBP3, TMEM179,
HOXD8, HCK, MCFD2, MID2, ZC3H10, TMEM183A, WBP1, TRIM26BP, KRTAP11-1, PPP4R3B-DT, MAP4K2, NR1H2, CCDC122, ENSG00000267299, LINC01273, ODF1, ENSG00000230482, H2AC8, ZNF786, PSMC3IP, CASP7, ENSG00000231170, CACUL1, TTBK2, UHRF1,
AC023051.1, SLC15A4, PARL, ENSG00000267640, AIF1L, AL139081.1, MRPS17, ENSG00000165121, AC112236.2, SYCP2, ANTKMT, ANO8, MED7, SLC9A3, ENSG00000260714, SEPTIN7, FCRL1, SLC2A4RG, MARK1, PDK2, SNX11, CALML5, ENSG00000255517, ENSG00000270705, LRP2BP,
CA10, MGAT5B, MOV10, AL358613.2, FAM221A, TGFBR3L, DBF4B, FAM86HP, ENSG00000259717, ENSG00000271128, CNOT9, ENSG00000223782, AL033384.2, SAA2-SAA4, OR2H1, RAMP2-AS1, POLD1, PPP1R13B-DT, NFYB, TESMIN, NEK2, ENSG00000267142, ANO6, EEF1B2, FHL2,
LINC00667, CSNK1A1P1, ENSG00000257289, CUL2, WNT7A, CYTH2, KANTR, RAP1GDS1, FMNL1, LINC01547, XTBD1, PPP1R11, ENSG00000233225, SLC12A4, IL7, AC012501.2, RNU6-407P, MORC4, CHMP3, MRPL42P6, DUSP28, KREMEN2, DUS1L, GPHB5, PTPN14,
LOC105374971, NADK2, TK2, ZC3H7B, RPL7AP47, ZNF816-ZNF321P, ARHGEF28, TSC2, WNT5A-AS1, ENSG00000205464, SLCO5A1, FMO5, SEPTIN4-AS1, AC099313.1, NPM1, TNFRSF10A-DT, ZNF431, ENSG00000231711, BEND7, SNORA14B, DMRT3, NF2, IRF2BP2, ENSG00000225302, ABCC11,
PIGB, ENSG00000242326, RAB8B, CDK16, ENSG00000203497, ENSG00000279076, ERGIC3, PLOD3, TMEM203, PARN, CTTN, CLEC3A, TMEM59L, AC092468.1, SNORA73B, ANO7, VDAC1, POLG-DT, PSMG4, ACTG1, TEX10, AC069120.1, SKIC2, ENOPH1, PNCK,
NIFK, PATL2, QRFPR, SPART-AS1, BEND5, MYL12A, CLIP3, MYO10, LOC105379327, UBE2Q2, CHKB-CPT1B, INSIG1, FA2H, MRPL24, TP53INP1, MCF2L2, RAB30-DT, WDR83OS, ENSG00000182257, FAM86LP, TIGD2, KLHL20, AC093484.2, ENSG00000261717, AC046195.2,
SUCLA2, ZBED8L, CISD3, PLAT, LOC154449, KIF18B, SNORD4B, ENSG00000283602, BORCS8, ENSG00000204709, SSTR5, AC100793.2, H2AZ2-DT, MARVELD1, CNTN6, EXT2, FBXL18, NECTIN4, SMUG1, PGK1, LINC02828, PCSK9, LATS1, POLR2F-AS1, KCTD7,
FAM241B, ZNF662, APP-DT, AL158211.3, C1QTNF6, PET117, EEF1AKMT3, GNAS, MIR548T, SPI1, ASPH, N4BP1, STAU1, RHPN1, KLK13, DISP2, RWDD3, ZNF484, STPG2, GARNL3, ENKUR, MT-TP, TMC5, CFAP52, IFNA1,
SRD5A1, RN7SKP11, PINLYP, TRIM6, TDRD1, TSLIG1, SNORD42A, ZC4H2, MTNAP1, MCM10, KXD1, ELOVL4, RAPGEF6, FOXJ2, BCL7A, ABHD4, CMIP, MIR375, ANAPC15, INHBB, ENSG00000141979, TRDMT1, BLTP2, FAM169BP, MMP15,
AC002310.2, METTL5, ENSG00000265888, ENSG00000282870, CELSR3, CSRP1-AS1, FOXC1, CAMK2D, DKKL1, ENSG00000280186, FNBP1, CBY1, LINC02230, PCLAF, GATD1-DT, DDX5, Telomerase-vert, AF213884.3, MYOCOS, IFNGR2, PNPLA6, NFAM1, ENSG00000268991, PRR5-ARHGAP8, ENSG00000249312,
YWHAZ, ZNF383, MAPDA, PLPP3, ZNF428, ANKRD9, RASAL3, ANAPC5, GOT2, B9D2, SPECC1-DT, IL5, CPNE1, PREPL, IDH3A, ENSG00000277188, SNHG32, ZNF335, BLVRA, TREX1, SLC16A13, ENSG00000235189, TBX3-AS1, P2RX1, THUMPD2,
TRIM52, PRMT2, DSCR9, TASOR, ENSG00000235338, CXCL1, LRRC1, HYLS1, TRBV11-1, LARP7, HERC4, STK36, MMACHC, XRCC4, TSLIG3C, FTSJ1, AC021192.1, AC099343.2, RND1, LOC105372480, NAMPT-AS1, PRKCH-AS1, ENSG00000231154, LINC01016, MICAL1,
HOXC-AS2, NRG4, SIPA1, RGPD8, ENSG00000238038, TXNRD1, TBC1D31, YTHDC2, TSPAN17, ENSG00000239911, AC007923.4, LNCATV, PTGES3, RBM12, MAPK6-DT, CRYZL1, AARSD1, ENSG00000229886, ENSG00000260475, TWF1, SSTR5-AS1, MAPRE2, ENSG00000247199, COMMD1, AC006111.1,
ENSG00000256073, MACROH2A1, DNAH10, ENSG00000275419, RN7SL581P, PHPT1, TIMM21, ESPN, HSF4, ENSG00000258125, ELMO1, DENND10, ZNF581, RNU6-1154P, LOC124901355, OSGEPL1-AS1, TAP1, RAB11B-AS1, METTL6, CARD9, SDE2, AC104187.1, BTBD19, ANKUB1, TULP3,
LRRC14, AL135818.2, ABHD14B, PHF8, AC012313.7, LINC01962, IL1RAP, DSC3, TUT1, SLC22A15, AC009961.1, CRY1, GRK5, ACHE, DDX24, SLC39A13, YPEL3-DT, BMP1, SLC25A1, KDM3B, SPEG, FAM227A, FSAF1, CLPTM1, AC025946.1,
TNS3, DDX19B, PXDC1, ENSG00000266013, ENSG00000264187, PIK3CA, TMEM243, LOC105373953, AC090607.5, MFF-DT, ISCA2, MED28, SERINC3, PPP1R14A, ZFX, ZNF30, TFRC, RCC2, LTO1, CHPT1, ENSG00000226557, AC010973.2, MT1F, ENSG00000248161, EIF2AK4,
AC020611.2, NRIP3, DDHD1, KSR1, PNPLA8, ENSG00000282988, ANKRD6, LOC105377155, ATXN3, POM121C, YTHDF3, SNX10-AS1, ASH1L, ENTR1, ANAPC11, RNA5SP174, PLEKHO2, ARMCX3, CINP, OGFOD3, ARPC4, SLFN12L, ENSG00000248471, FAM229A, ERMARD,
SENP6, PKNOX1, DEUP1, INTS6-AS1, AC117394.2, TMEM237, ENSG00000231550, NIP7, SLMAP, DMAC2L, TRIM69, CFLAR, FRMPD1, CA5BP1, ENSG00000282827, AL356311.1, PRPS1, PFN4, GAPDH, PBX2, HDGFL3, ENSG00000273106, FAM86FP, ERRFI1, MSANTD2-AS1,
HLA-C, ZNF501, CDC42BPG, ENSG00000260493, ANGPTL6, LONP1, TSPYL4, ENSG00000280046, TSPAN2, PDE4D, STXBP5, SLC25A44, ENSG00000234509, SLC35F2, B3GALT4, SASH1, PHB2, ESYT2, PRDM5, ERCC1, CNPY4, EPC1-AS1, ENSG00000234771, ENSG00000283189, DRC10,
PPAN, UTP6, MAP3K7, HSD11B1, MBP, C1QBP, ARHGAP25, TMEM167B-DT, LINC01093, BMI1, RNU6-790P, LOC101927572, COL19A1, UBE2N, ENSG00000239207, AC112907.3, PRELID1, EXOC6B, SAXO3, YJU2B, ANAPC10, TCF7L2, ZNF622, CRYBG1, SIRT3,
RTL8C, CFAP418, FKBP2, AC087276.2, RCN3, HDHD5, CYP1A2, SLC45A1, RAPGEF4-AS1, BLTP3B-DT, ENSG00000251549, CATSPERE, ZNF354B, TRIP6, SHQ1, GCC2, LYNX1, NAB1, CHST9, NLN, MRPL13, TBC1D9, CTDP1, NEMP2, SCARA3,
ENSG00000268400, MAP2, ATXN1L, LOC124904695, PLA2G6, PNMA8B, ATXN10, CCDC146, DOK7, PGBD2, AC026202.3, ZKSCAN5, ENSG00000258090, DTWD2, SRP14-DT, CDON, PTPN11, MT-RNR1, AL592166.1, ENSG00000213999, THOC2, ENSG00000223509, ANXA2R-AS1, GTF2IRD1, SNORD13,
GALT, RASGRP1, LTC4S, NOTCH2, FNTA, PDZD2, ZNF579, HMGB1P5, CRIP2, MIR6089, SERHL, PIEZO1, LINC00327, MEIS1, PTP4A3, CPD, PHKB, APH1B, CDC7, TATDN2, RN7SL583P, ENSG00000263627, AL096701.3, ENSG00000231525, LRRC2-AS1,
COX6CP14, ZHX2, FKTN-AS1, SACK1B, ENSG00000272192, TBC1D24, ENSG00000228340, PRRC2B, ENSG00000258404, ATXN2-AS, RGS2, LINC02226, PNPT1, STXBP5L, RPGR, FRAT1, ENSG00000256861, DIPK2A, SLC39A8, RNU6-307P, TMBIM4, ZFP64, TMEM184B, RPL23AP85, AC026202.2,
MIXL1, GMPR2, FAM135B, EIF2AK2, AL627171.1, AC091271.1, AC139493.2, CDK5R2, ENSG00000228901, NR4A1, DCTN1, ING4, TBC1D32, PELATON, GRAMD2B, NOSIP, PELP1, GLMN, TSPO, CHMP5, ENSG00000269403, BAK1, RLF, CCT6P1, IGLV2-8,
LIN7C, ENSG00000257622, ZNF281, ACTL6A, RBBP7, WASL-DT, CBX1, AL035427.1, SLU7, HASPIN, SHISA7, IFRD1, SERBP1, RLIG1, CYP51A1, PTP4A2, ENSG00000120709, TSEN15, NPRL3, GFM2, NUDT9, SMAD5, CLIC3, ABCA3, ATP6V1D,
MRPL57P8, AC008543.5, ENSG00000248092, RNASE9, PGM5P3-AS1, ENSG00000223478, YARS2, TP53I3, ENSG00000234262, COA6-AS1, RRP8, KRTAP21-2, ARMH1, FCSK, LINC01134, REEP1, DIPK2B, SUB1, YARS1, AGPS, SLC52A2, RAB25, SPHK1, C10orf67, CNOT8,
PSMB4, DOCK11, APOBEC3G, PRAME-AS, C4orf33, CRTC3, DNM1, COL24A1, AC116025.2, HMGCS2, KLF6, AC145285.3, LINC01169, LOC101929609, ENSG00000277602, SLC68A1, ZNF440, BPNT2, AC069213.1, PREX2, TCEA3, MTND4LP30, YIPF6, EIF3B, RANGAP1,
ZMYND11, ZFP2, FOXL2, NUDT19P5, CENPX, POLA1, ENSG00000242337, PER1, APBA2, EZR, RNU6ATAC, ZNF394, DYNC1LI2, MZT2B, SGTB, LDHC, TMEM41A, ATP6V1E1, FAM86JP, LOC124902629, ARHGAP42, AC006003.1, SYPL1, SPIRE1, SMAD3,
MYG1-AS1, MESP1, SAMD14, ENSG00000272933, WDR87, ENSG00000280449, FAM133A, SHISA4, PAQR5, MEF2A, AC068870.1, YAE1, MDH1, BCL10, MIR301B, SRPK2, AC005837.4, DNAH14, DCAF8, DHX34, AC022182.2, RPS15P9, TIPARP, PSEN2, IFT52,
SYNRG, TRMT1L, TRIP11, AL356652.1, SLC44A3, ADGRL4, SRC, AL365356.4, RPS2, MIPOL1, AC008686.1, LINC02028, NPM2, CSNK2A1, NPHP3-AS1, FAM3C, DLG1-AS1, TNNI3, RNA5SP112, SLF1, LCA5, ENSG00000233246, RPP38-DT, ZSCAN1, SLC34A1,
MTND5P22, HOOK3, STX2, AHI1-DT, GABPB2, ZNF790-AS1, ENSG00000239569, LOC124901635, CENPI, LOC124902964, UBR3, TTC7B, YPEL3, PRDM9, PEX6, S1PR2, ENSG00000272888, RNU4-1, AC099508.1, ENSG00000224361, DDX17, AC127002.2, ATP13A2, ELMO2, ENSG00000244932,
CRADD, RBM18, AC012306.2, SFTA3, PPIP5K2, DLC1, HAVCR2, H3-3B, ZNF426-DT, FBXW11, IFITM3, TKT, IPO11, DRC5, OR2S1P, LOXL4, RBX1, SRPX2, NUDT5, H2BC12, ELF4, FAM110C, KLC3, OPALIN, ARID2,
ACAD10, ATP6V1C2, PPAN-P2RY11, AIMP2, HDAC8, BDKRB1, ABHD8, ANXA11, ZNF107, KCNAB1-AS1, TFAP4, POLL, HSPH1, PHYHIPL, CDR2-DT, TCP11L1, ADD3-AS1, PIH1D1, DPYSL2, STX11, CENPE, ENSG00000267519, MANEAL, TTF2, TRIM47,
HNRNPA3P7, ENSG00000199927, USP18, HIST1H3B, FANCG, AL358933.1, AC008572.1, SLC4A3, INPP5A, MTCH2, ING2, BRF2, CDT1, AC007603.1, ZNF668, SYP, ENSG00000261348, SPRTN, ETNK1, POLH, LMNB1-DT, ENSG00000224680, ITK, SCUBE3, SIN3B,
TRMT5, ENSG00000263809, PRKACB, ALG9, RARS1, DLG4, HLX, ATG9B, RABEP1, ENSG00000258674, LYPLAL1, ABHD12, CHFR, UNC5B, MOSPD3, ZNF784, DHRS7B, MYH10, LSM4, ZNF438, MELTF, TPI1P2, DYNLRB1, MIB2, NRF1,
ATL2, AC087627.1, ENSG00000267751, AC022613.2, ENSG00000255432, DGAT2-DT, ZNF594, AURKC, EPO, SMARCD1, AC015845.2, GEMIN5, AC015674.1, SFT2D1, POLR2E, LOC100422300, AC004706.1, EI24, RNVU1-28, CDC42EP3, OR11A1, OSBPL8, UGGT1, H2AC16, METTL2B,
BAG5, TSPYL1, ZNF785, RAB11FIP4, CLDN11, ZNF841, PHF23, ANPEP, LINC01003, HEY2, ENSG00000279329, LARP7P1, MIS18A-AS1, RAET1K, FGF20, LPP-AS2, GIN1, ENSG00000232494, ENSG00000111850, ECEL1, CORO1A, LNX1-AS1, RANBP3, MRPS22, CCRL2,
ENSG00000258101, PRDX2, DOCK7, CPNE7, ALDH3A2, SNTA1, MBD6, NAT1, AC139530.1, CDK11A, MET, SPRED3, SHKBP1, RN7SL252P, ARRDC2, MYBL2, LMO1, INHA, ZNF70, SLC27A3, TEFM, AP1S3, NSUN2, DDX39B, RNF157-AS1,
TDRD15, TMPO-AS1, PRC1, TMEM130, TMEM168, TST, COL6A4P1, ENSG00000186301, LINC01300, ENSG00000258082, MTPN, CKAP2-DT, TUBB2A, PLCXD1, TBC1D17, C16orf95, ADCK1, AP000936.1, ENSG00000253133, MRPL40, ENSG00000248884, TNFRSF1A, ECI2, CDS2, DUSP5,
ACOT7, DCAF5, IFIH1, TEAD4, FIRRE, METTL14-DT, ENSG00000229530, ALCAM, TBX19, ENSG00000203706, BCAT2, ORMDL3, ENSG00000274605, SUSD6, ATP13A3, KRT74, OCIAD2, UROD, LOC100418888, DNALI1, ZMYND12, LMNA, ZFC3H1, EXOSC7, ZNF689,
AC013480.1, SCNN1A, MDH1B, SNAP47, NLGN1, KRTAP3-4P, VDR, TXNRD2, SBNO1-AS1, MIR6853, TCF19, ATXN2L, AC079305.3, MHENCR, SEPTIN9-DT, KIF27, IMP3, ENSG00000248515, AL591895.1, RNF114, MIR3174, ITCH, MRGBP, ENSG00000225978, PHKG2,
SPRYD3, EEF1G, HSPA1B, BIRC6, RGS11, ADD2, DLL4, BMERB1, ALOXE3, ENSG00000261514, CD302, KIAA1143, NPIPB2, RPA1, LINC00581, DIAPH2, SCYL2, NRAS, ENSG00000231513, SERINC1, ART4, LOC100507250, MIR760, ULK3, MEIOB,
MIR4729, PGM1, SLC26A2, ERBIN, STK32B, GRK2, DTYMK, ENSG00000263366, SACM1L, DLX2, AC098850.2, H2BC15, ENSG00000225947, ENSG00000259318, ZNF280B, DEK, PKMP3, RNU6-210P, AC008115.4, RNA5SP89, ACCS, RPL5P20, B3GALT1-AS1, ENSG00000271985, AL161668.1,
UBALD1, ENSG00000217801, NUDT8, DDX51, MKS1, AZU1P1, PGD, KRTCAP3, CD86, GRIA4, PIERCE2, FOXA2, C11orf98P1, PLAAT2, NCOR2, CROCCP2, AL354811.1, NTF3, ENSG00000235513, MAP3K11, ENSG00000259983, KANK1, ZNF540, SIRT2, CD24,
MLLT10, NOP35P1, TGFB1I1, CACNA1G-AS1, CFL1P1, SLC35A3, ENSG00000273674, CCNO, ENSG00000251445, ACTR3, ENSG00000248283, ENSG00000256377, TRAM1, CDKN2AIP, HABP2, EFR3B, RICTOR, DCAKD, RHOA, ASF1B, RSPRY1, GALNT12, TIAM2, ENSG00000223457, ENSG00000178146,
PRR11, MCM6, ADAMTSL5, STX5-DT, SLC4A4, SEC14L2, ENSG00000248127, REX1BD, MAPK3, CDC14A, C1D, STEAP2, PTCSC2, CDC25A, PEG10, DLG2, COMMD10, ANO10, CDH3, ENSG00000279212, LRRC43, TRERF1, HNRNPL, RTN4, INTU,
OAF, ITGB3BP, AP005121.2, BBS10, THADA, PWP1, SELENBP1, PEX13, MAP1B, MTRF1, ZNF680, SAP30BP, ADGRA1, SMARCE1, EP300, PAM, NUP160, OPRM1, GCC2-AS1, DDX23, POLR1B, NAF1, ENSG00000246250, ZNF736, GAB1,
SNORD42B, SNRPB, KCTD1, SLITRK5, ENSG00000234393, OPLAH, C2, DYRK4, ENSG00000259088, RNU6-1248P, LOC105370532, CCDC83, ENSG00000246334, MILIP, CCNI, OPRL1, IFT56, FTH1, STAM-DT, MVB12A, RADIL, FAM3B, ATPAF2, MRPL1, SCRIB,
ARV1, ENSG00000262660, PRKCH, QARS1, RPS6KA4, GOLGA2, SNORD12C, EIF3J, SNRNP35, TFB2M, GPR85, THAP9-AS1, RBM48, FER1L4, SPOPL, LTBP4, ENSG00000215464, EEF2K, AP001267.1, PUS7L, COPB2-DT, ELP2, MIR6790, TMSB15B, RPS15AP21,
IGKV3OR22-2, SBF2, ENTREP1, ENSG00000231827, ZNFX1, NCK1, SAA2, SLC19A3, ENSG00000236473, AUNIP, C1RL-AS1, TMEM107, GPC5, MIR1915, IL18BP, NOL8, AC245140.2, CLDN4, AC007686.3, MPZL3, FO704657.1, PTCH1, ENSG00000219095, IFITM1, KIAA1586,
ABHD2, ENSG00000266910, C8orf88, MIR638, ENSG00000232101, SSBL5P, LOC101927687, DCAF7, NFS1, ZMYND15, EAPP, TEAD3, U2AF2, SNHG4, SELENOK, SUPT5H, ENSG00000213904, FBXO21, ENSG00000227097, SSNA1, MECP2, MIR320A, MCM5, SMG1P3, ENSG00000223635,
AL158071.4, TRAF7, HOXA7, ENSG00000169093, AC016542.1, LINC00351, SLC35C1, IDH2, TECPR1, SUPT20H, TOR2A, DDX55, MORN1, PAWRP1, TMEM167A, AC073957.1, STAB1, BRAP, SNRPGP19, IKZF1, AC025947.1, SCLT1, SWT1, SACK1A, ENSG00000259441,
LOC127814295, ENSG00000229666, PARVB, ZAN, PDSS2, DYNLT2, ELMO1-AS1, PAXBP1-AS1, KHDRBS3, HOXA11-AS, ENSG00000272969, CCNC, IRAG1, AC005342.1, MTDH, AL023803.3, AFMID, ZBTB21, C18orf32, PDCD6, ELOA-AS1, RNF220, CABLES1, NAP1L4, DCXR,
AC092119.3, BCL2L12, ENSG00000253195, MASTL, ZMAT2, RNF168, CIB2, TRIM13, HDAC2, SENP1, BNIP3, RNF144A, DERL1, RNF103, ZNF143, ICAM2, ZC3H18, CFDP1, TMEM145, BCL2L2-PABPN1, SHBG, AL109811.2, BRD9, FZD10-AS1, VPS29,
FAM174B, ANKRD50, COMMD8, PDHB, ZFYVE21, HERC2P9, LARP6, IFT57, ENSG00000215368, RND2, AC025262.1, TMEM255A, EMP1, LOC107984643, FAM114A2, POGLUT1, ZNF611, INVS, ANGPTL4, CLU, ANKMY2, LCN15, PIGA, TM4SF19, FILIP1L,
ADGRV1, NUTM2A-AS1, ENSG00000249930, ENSG00000181741, ENSG00000234717, MLLT1, POLR2J2, DDAH2, ZNF524, CRELD2, SETBP1, EDC4, ITGA7, EHMT2, STX3, PARP11, E2F4, LRRC47, FOCAD-AS1, DNASE1L1, ENSG00000229048, MPZ, NCBP2, RASGRP4, ARHGDIA,
ENSG00000224043, ENSG00000258538, ENSG00000260018, TRGV8, SLC7A6OS, LRRC3C, FAM13B, ENSG00000223559, NEK4, MIS18BP1, CREB3, EXOC3L4, ENSG00000231980, ENSG00000278324, UHRF2, H2BC10, IDH3G, PAQR8, AC025257.1, SNRPA, PLGRKT, ENSG00000227946, AP000474.1, TIMP1, PTGER4,
CPB2-AS1, GOLGB1, C8orf33, ENSG00000213530, PPFIA3, PCBP4, SUPT3H, DMWD, COXFA4L2, TM7SF3, ENSG00000283563, CDC42EP2, LOC112268176, GSTM2, TRMT11, ENSG00000130703, DNAJB8, SNX21, AC093157.2, CCNA1, AC108673.3, ORAI2, ZDHHC11, ENSG00000279879, BPTF,
TBX6, FMC1, ZNF358, ADCY1, ENSG00000213650, UBAC2-AS1, SMAD3-AS1, CPEB1, KATNBL1P1, CNTLN, DDX42, GALC, GATA5, AC004494.1, AC136475.5, SPTSSA, AP000640.1, LRRFIP1, ABITRAM, THAP7, IGKV2D-40, ACTL6B, AC008115.1, ENSG00000254027, TMEM79,
IDH1-AS1, TMBIM1, GDE1, SNX5, HMGB3P21, FCHSD2, SURF4, TRIM4, PARP16, AL645608.1, GREB1L-DT, UBE2H, HAPLN1, ENSG00000258539, LINC01732, CACNB2, ATP6AP1-DT, AC007099.2, CELF4, CLHC1, GLTP, RBM33-DT, AK4, INSYN2A, RGS10,
TWIST1, DDX56, RASGEF1B, UBXN1, SP1, TNNC2, AC005381.1, GMIP, TDRD6, TMEM120B, RNA5SP429, INKA2, ENSG00000254333, AC008622.2, ZNF614, ACOT11, ZNF460, ENSG00000250654, SKP1, ACTN1, CARS1, PDE2A, PPM1M, TSNARE1, ENSG00000278144,
PITPNM1, LINC02654, ALDH1A3, UBE3C, AMDHD2, ELL, RNASEH1, GALNT10, PRSS36, GJB6, ENSG00000260851, SZT2, ENSG00000248275, TMEM51, ZNF783, HMGCS1, TP53TG5, RIPK2, CLBA1, SYDE1, TGOLN2, RABEPK, NPC2, PPP4R2, TMEM92,
MAPK13, SMU1, ANKRD13D, BIRC3, TOGARAM1, ENSG00000279497, FCGRT, ENSG00000272195, RPL17P9, ENSG00000230521, CYBA, ITGB5, CELF6, GYS1, VPS26A, CDK5RAP2, NHSL3, DEFB118, LURAP1L-AS1, FERD3L, FBXL12, SGSM3, ENSG00000279641, PDSS1, ALKBH5,
TSSK4, LMO3, STAG1-DT, AL136301.1, COL4A6, TGFBR3, ENSG00000229944, SORCS1, NSMCE4A, AC078929.1, TUBBP9, FPGT-TNNI3K, ENSG00000277782, KIAA0825, MRPS16, ARFGEF1, ZMYND19, PDLIM7, PRKAG1, PTPN4, KRT18P59, PPP1R35-AS1, THAP5, ZNF345, ENSG00000246898,
SBNO1, UQCRC1, SIGMAR1, ENSG00000186493, CAPRIN2, SMARCD2, COG2, ZAP70, ARL6IP6, MCTS2, ACAD9, CNN3, WFDC3, ENSG00000228551, DUSP23, ENSG00000230124, PROM2, SAMD11, GSTA4, ENO2, ENSG00000250354, DYNLT1, LINC00668, UBE2QL1, R3HDM2,
MYCBP2, ENSG00000273269, ENSG00000235924, ENSG00000251151, KNOP1, AATBC, AL592295.4, ESRP2, ENSG00000234816, ANKRD40, DVL2, ARID1B, ENSG00000260274, CENPU, RAG1, IAH1, ZNF138, ENSG00000167774, ATG3, ENSG00000278999, ACAA2, AGAP3, EN2, ENSG00000225591, FTCDNL1,
DEF8, AC005332.6, TNRC6C, TRIP13, FN3K, CD48, HLCS, PSMA4, AP4S1, OR7E159P, SH3TC1, NR0B2, PRDM11, MON1B, MUS81, LRRC28, DYNC1I1, ENSG00000279453, HMMR, TCEAL4, FBH1, CCP110, ENSG00000233487, RDH10-AS1, ENSG00000279539,
FGFR4, ZNF133, ENSG00000233038, ANKRD53, ENSG00000234588, FZD7, ENTREP2, ENSG00000227540, LOC105375589, ENSG00000229862, NBDY, ABCA13, SEC23A-AS1, BRD8, ENSG00000267691, ENSG00000258793, PEX14, ENSG00000254929, ENSG00000249516, TM2D1, PLB1, PTBP1, MADCAM1, UBE2D3P3, RN7SKP293,
BICDL1, RN7SL203P, RELCH, ENSG00000227660, ENSG00000249028, MAP3K1, UBE2Q1, ECH1, ENSG00000249081, LRRC27, ENSG00000238287, GRAMD2A, ADIPOR2, USP2-AS1, C19orf25, C11orf68, ZNF644, SHISA3, ENSG00000257921, ATPAF1, ATP2B4, BZW1, LINC03011, ZNF780A, SIAH1,
ENSG00000237276, USP31, ENSG00000260101, ZC3H12C, EDN1, PRKAA2, MCPH1, NACC2, ENSG00000224467, RHBDD3, KCTD21, USP48, ISY1-RAB43, C1GALT1, CHAMP1, SPATA41, HTT-AS, RNA5SP284, GFM1, TAF6L, FGFR1OP2, ZZZ3, TRNT1, STAU2, TFEB,
CAST, LINC01664, LY6G5C, UBB, RCCD1, SPTSSB, LMBRD2, C1orf21, SGMS2, RET, EN2-DT, PDCD11, PEX3, ZNF8, RAB32, CNOT6, ENSG00000182921, SGO1P1, TRIM23, ENSG00000260281, HMGA2, RNU1-6P, LSM14A, NEK9, SLC41A3-AS1,
HIGD2A, TMEM132E, SPMIP4, PTMS, ENSG00000256206, ZNF728, ENSG00000239265, IRF5, NDUFB10, PIP4K2B, UFD1, ENSG00000148362, UBAP1, AC087623.2, ST6GALNAC6, EHD4, SCAMP3, DOC2A, BCL3, TACC1, PGAM5, LINC02210, RNF213, CACNA2D4, NAA60,
CNNM3, DUSP4, CYP26B1, BTD, ENSG00000259053, PATL1-DT, AC103996.3, ENSG00000223546, LANCL2, YIPF7, FNDC10, XCL2, VSTM5, NAV2-AS3, DAZAP2, KIF20B, REV1, ENSG00000230079, ENSG00000260498, UBA5, PHF21B, DCTN5, SPRED1, NAGPA-AS1, LOC124905119,
C3orf62, NLRX1, SYNGR4, ARL14, OARD1, ZNF793, ECHS1, AL023881.1, ARHGEF4-AS1, CYCS, CEP41, DHRS11, ENSG00000232756, BHMT, ENSG00000100101, AC134043.2, FAR2P1, AC025766.1, TMEM263, METTL1, CPEB2-DT, C6orf136, RAB13, LOC124900449, MIR5691,
CDCA5, SH2D7, ENSG00000237171, RNA5SP96, GPR63, COPS5, PARG, CBR4, RPS6KB1, TMEM161B-DT, ENSG00000227625, PRPF31, KCNMB3, PLOD2, KATNBL1, ANKRD7, PORCN, YPEL5, PLG, GPRASP3, ZNF749, ENSG00000246889, AC015795.1, SYTL2, WASF1,
AC009560.1, METTL15, TUBA1C, AC112484.1, GLS2, PLXDC1, C11orf58, HARS2, FNIP1, ENSG00000279114, TTC24, GRK3, GPR35, PCED1A, HELLS, RNF141, UBP1, KIFC2, ZBED11, ETFRF1, PACRG-AS2, DUSP18, AC087854.1, COQ3, ENSG00000196741,
ZNF714, LY6K, AC026726.1, AC001226.1, HESX1, RPL7A, GPR176-DT, PANK3, PAH, ENSG00000254854, POLDIP2, LPGAT1-AS1, TRAF4, CEP43, FHIP2A, ENSG00000217783, ENSG00000254610, ANKLE2, CAND2, NR2F2, GPX8, DDX53, AL162734.1, GLI4, TARS3,
ENSG00000267905, H2BC13, LINC00564, OSGEPL1, PLEKHM3, COL16A1, FLOT1, PGC, MT1IP, ENSG00000257252, S100A4, USP38, MIR4449, LINC01126, GSTM1, CHST15, MPPE1, PSPH, FAM120A, MRPS11, TFG, LINC00528, ENSG00000268510, HEPACAM, SNORA71E,
DMXL1, SALL2, SLC29A1, ANXA3, STAT1, SELENOM, RNF216, USP19, TAF1D, ADAMTS14, COPS7A, AL135902.2, CYP2E1, IRX2, ENSG00000172974, CPLANE1, MIR877, ALOX15, H2AC11, ST6GALNAC1, AHCYL1, RPL6, MOCS2-DT, ZNF100, TECR,
HPRT1, NDUFB5, GREB1L, TFDP2, MBOAT1, ZC3H3, BCCIP, OSCAR, RPS29, SLC9A7P1, ENSG00000249773, FOXH1, ZFPL1, MTMR1, EIF2D, TMUB2, SUZ12, AP006287.2, AC027449.1, FCHO2, LOC124904917, TRAPPC5, MPDU1-AS1, LINC01852, ORAI3,
ATIC, GPR75-ASB3, FHOD3, LOC124903639, BRSK1, AP005329.3, ENSG00000254088, PIN1, MIR132, PPM1L, ADGRA3P1, RGL3, DMGDH, ENSG00000242915, SRRT, MT-TF, ABHD10, TAB2, TNFSF13, MYLIP, ZNF514, LINC02777, ERICH6B, LDLRAP1, ENSG00000269580,
COLGALT1, RNA5SP237, ELOB, DPH6, LOC124904039, RCOR1, DMTF1-AS1, RPL19, SAMD4A, RNU4-40P, LAPTM4B, CATSPERG, CD24P5, AC079384.1, AC119427.1, ZBTB45, SCAND3-AS1, ENSG00000224367, STX8, HAND2-AS1, FOXO1, SCAF11, BCL7C, BHLHA9, PAX6,
EHBP1, GPATCH4, PPP3CA, DPP3, C9orf43, MAGEC2, DONSON, RNF103-CHMP3, LEPR, ECE1, NXT1, ENSG00000262879, VXN, FBXO2, DNMT1, ROR2, USP33, RPS3A, DBT, CEP192, MTCO3P46, PLPP6, ENSG00000279584, FEM1C, ENSG00000253528,
GIMAP5, ENSG00000251298, ETFBKMT, KCTD10, ZC3H4, LMNTD1, ENSG00000238225, ZFP14, PODXL, ADM2, AC009088.3, ENSG00000279742, AC006449.6, ZNF574, FAM81A, PPM1H, BBLN, DENND2D, HOOK2, ENSG00000249986, CTDNEP1, PCSK4, CBL, MYB, PROCR,
ENSG00000272896, SPON2, MRPL4, MOBP, ENSG00000204685, GAS2L1, GRHPR, RNU7-54P, SATB1, ZNF414, SUGT1P1, GADD45GIP1, EOGT, PLEKHB1, RACGAP1, HRC, SMS, ENSG00000282840, ABHD5, ADA, AK9, LIMD1, ADGRE2, FAM86EP, PRMT6,
ENSG00000214132, ENSG00000271159, ENSG00000226964, WHR1, ENSG00000282381, PIH1D2, ULK4, ANKS6, TUBD1, ZC3H8, GIT2, SNORA54, CRY2, CTF1, CRTC2, AC079174.1, WDR77, NFKBIB, MPV17L, DNAH7, PRKN, EMC1-AS1, ANKRD20A8P, HAUS6, RBM5,
FUT4, LINC02985, TDRKH, PACS1, MYL4, PCOLCE-AS1, TXNRD3NB-1, USP32, SMG1P5, LRIF1, AC023813.1, SLC9A8, PITPNA-AS1, ZNHIT6, AP002433.1, MSN, NUP214, ENSG00000269038, ZBTB4, AL159972.1, HYI-AS1, MED23, CMC4, LOC101928797, LRRC34,
PKMYT1, URGCP, CENPS-CORT, GATD1, CHRNB2, COP1, BAG1, TRIM67, ENSG00000237054, AC004825.2, ENSG00000230328, LOC107984948, IPO9-AS1, ZMPSTE24, CASP6, AC008738.1, KDM3A, AL358790.1, COG7, ENSG00000253945, BTBD7, PPP5D1P, ZNF267, LOC101927557, BATF3,
CITED2, RNF40, LOC102723838, BAIAP2L1, HUNK, SNX16, AKR1B1, ENSG00000233396, NDUFS1, CNRIP1, GLUD1P2, OCEL1, L3MBTL1, SLC39A9, UBE2V1P5, MTA1-DT, KCTD12, ZNF251, CASK, GLUL, TOP3A, CAVIN3, ZNF271P, GRPEL1, MRPS6,
CSNK1D, ENSG00000226819, ARSD, ZNF860, TOR1AIP2, AC005224.1, MPDU1, IL21-AS1, LHX4, SNRNP70, JAKMIP1, EIF4A1, CCDC102A, ASCL5, PERM1, TMEM135, FRMD5, HACL1, MIR8078, CORO2A, ITGB8-AS1, CCDC62, MYBBP1A, PBDC1, ALG13,
CYP39A1, SETX, AP4B1, TFAP2E-AS1, COPZ1, ID3, PEMT, CFAP410, PYGM, RRAGB, DENND5B, MECR, AC022726.1, EIF4G3, SNHG25, HOXD9, LRFN5, HEMK2, PPP1R3B, D2HGDH, RNU6-980P, RUNDC3B, ROCK1, GSN, CALM3,
AC007881.3, LOC101929657, CEP95, FLVCR1, SMARCAD1-DT, ENSG00000236056, CCDC82, GABPA, POLR2G, IL15RA, ZNF503-AS1, RANBP6, GRPEL2, AC007834.1, ENSG00000277830, KRABD2, RPS4XP18, AFTPH, ENSG00000267140, KCNJ11, ENSG00000272894, LOC124903398, ENSG00000233528, RASSF1, IFT27,
FBXO28, NIN, ENSG00000237601, F12, ENSG00000266373, SNX19, RUFY2, SLFN11, ENSG00000269303, TMEM45A, ENSG00000270788, MIDEAS-AS1, PRKCZ, VSIG10L, JMJD7, GJC1, KIFC1, USP46-DT, EMBP1, ACADL, AGBL3, ATF7-NPFF, OXA1L-DT, ATP23, ENSG00000176857,
MIR3657, NINJ2-AS1, DGCR8, WSCD2, METTL18, AL136309.4, CDK5RAP3, C9orf78, ENSG00000253618, ENSG00000218586, AC090826.2, AP000255.1, RRN3P1, ENSG00000250247, SPA17, DARS2, GNG7, ENSG00000235159, LPIN3, DCLRE1C, PLPP5, SIDT1, FAM241A, ARL8B, USP42,
EXD1, GBA1LP, LOC105370947, ASIC3, UBE3B, PRPF8, TOP1, DNPEP, ENSG00000273433, ZNF747, PTPN1, CHUK, MAST3, PRR19, STT3B, JRK, ZBTB1, PKIB, SPIDR, LRP11, ZCCHC7, ABHD17B, ENSG00000232065, ADAMTS6, MAPK1,
TWF2-DT, UVSSA, NAT9, ZNF33A, LRRC40, HMGN3, BCL6B, MPST, UBE2F-SCLY, A1BG-AS1, DIS3L, BUB3, ENSG00000268750, MIR152, UTP20, PEAK1, ENSG00000225880, CMC2, HIF1AN, PGCKA1, SLC6A12, ENSG00000213783, RNF135, NUP50, BTNL12P,
ENSG00000263884, AC068580.1, ENSG00000243721, SLC40A1, EMILIN1, ENSG00000212743, H4C7, WDR55, FBXO34, FAM78B, SNORD50B, MSL3, FOXL2NB, ENSG00000228956, CCN6, RARG, ENSG00000182621, CCDC191, LSM14B, AC246785.3, RASIP1, PCCB, NFIB, PAQR9-AS1, AL137798.1
